Organism: Homo sapiens
Source: Harmonizome dataset Allen Brain Atlas Prenatal Human Brain Tissue Gene Expression Profiles
Set type: tissue
Association: gene-tissue associations by differential expression of gene across tissues
Measurement: gene expression by microarray

High expression (649):
C1orf115, MAP1B, G3BP2, ABI2, AQP7, RAPGEF2, CSF1, VIT, OR1C1, POMK, TDG, ANKRD46, INSR, ATP2A2, NORAD, MARK1, ZYG11B, TULP4, RUFY3, LINC00900, BMPR2, ZFR, LOC389332, NT5C3A, SIRPA,
MTARC2, GZMK, DYNC1I2, ZNF365, KIF3A, EPRS1, CCDC43, SUCLA2, PCLO, COQ10B, GPM6A, ATP6AP2, ATP13A5, CALM1, MAP3K5, LDHB, DPPA2, IL1RAPL2, AASDHPPT, NAA30, BCL6, SRPK3, CHRM3, RXFP1, LOC728327,
MS4A2, BNIP3L, LRP1B, CDH10, RAB14, RAB11FIP4, ANKMY2, CD47, CNTN3, SERINC1, GRIN2B, UBQLN2, SPEN, HECTD1, WDFY3, ADAMTS16, EXOC6, GIT2, DNM1P35, TAL2, BLTP1, LOC643997, LIN28A, PABPC1, RTP2,
NT5DC3, PRKAA2, FGF14, DCAF4L2, CACNA1C, CAMK2N1, PAH, KLHL8, ARL6IP1, KIF2A, SERPINA4, LOC387820, ATP6V1B2, P4HA3, EIF4E1B, ART3, SLC30A4, EIF2AK2, TRPV4, SYDE2, VDAC1, GNPTAB, SYNJ1, DCLK1, DNER,
CPLANE1, DMXL2, PXT1, TSLIG3B, PPM1B, NME7, DAAM1, YWHAG, PTPRO, LRCH3, SAMHD1, KLHL23, ANKRD17, CYRIB, CFAP97D1, BRSK1, EHBP1, ATP2B1, RNF152, STRAP, UBQLNL, PAQR3, PRKCI, PHLPP2, HOMER1,
NGRN, GAST, AHRR, BDP1, LOC727799, GOLGA5, PPFIBP1, STXBP6, RHOT1, KIFAP3, ADAMTS7P3, ACTA1, EAF1, LINC00421, CEP68, SPRY2, C1QTNF9B, NKAIN2, PNMA1, ANK3, SBF1P1, PROM1, KIAA1549L, SLC38A1, GLOD4,
CMAS, PRKG2, HEXA-AS1, SRPK2, RAB6A, PRKG1, TRIM67, NAA35, CAB39, VWA5A, TRIM61, GRIP1, ZNF749, HNRNPR, TRHDE, FABP3, HEATR5B, ATRX, MYO16, GTPBP4, SERINC3, SPRY1, DACH2, TXN, USP9X,
NETO1, PHF14, LRRC47, KBTBD7, ANKIB1, CDH12, NRXN1, TRPC7, DSTN, DLGAP2, CNTN4, NPNT, LNX1, ESPNL, SPRR2G, KPNA5, ARHGEF12, VPS35L, SRP54, GRIA4, ATMIN, INTS3, CARD10, CHMP4B, ITFG1,
CSGALNACT1, PABPC3, ACTR3, CFHR5, CCDC78, NMNAT2, HSP90AB1, ETF1, GPD2, OR8D4, PPM1K, TBK1, GRIK2, SGMS2, FBXW7, ZNF782, SMARCA2, VPS36, TCP1, LMO3, CDH13, KIAA1191, TRMT2B, LOC344382, NPPA,
LRRC2, CANX, CPEB4, PJA2, SNX14, NR4A2, USP13, NRIP1, PPFIA4, CPN1, PTPRK, GABARAPL2, RTL6, CDK13, WNK3, ACSL3, PITPNB, MEIOC, ICE1, CCDC85A, CAMK2B, DLGAP1, ANAPC1P1, LDOC1, IDO2,
SLC39A10, KCTD18, DPP10, NUCB2, IBTK, FNIP2, MORF4L1, SRD5A1, BICD2, MAPK9, ZCCHC14, ERGIC2, CPNE6, SPIN1, SPTBN1, MAGI3, MED1, LACC1, LCN6, SYT5, CD200, TRNT1, RNF145, L3MBTL3, GUSBP5,
SYBU, PAPLN, BHMT, FCHO2, CPSF6, CLASP2, RFXAP, FLG, GPR37, TMEM9B, EIF4A1P6, NUDT10, DYNC2LI1, SMIM1, SHLD2, TMCO4, CXADR, SKP1, LINC00545, TMEM171, COPG1, RAB1A, OR13C8, TAS2R19, STMN1,
ZBTB38, NAV2, VESTAR, OPRK1, CXCL1, OR5M8, PEX11B, MIOS, CHRNB3, TM6SF1, CNOT8, ACTR10, ADGRB3, NAV3, SLC2A13, TNKS2, PIK3CG, MARS2, ZC3H15, INPP4A, VDAC1P1, TP53AIP1, GTF2H1, YWHAH, ZMYM2,
DCD, HPS3, DSTNP3, DEPP1, FBXO45, ENTREP2, PRKCG, CFDP1, SUMO1, RBM24, KCNH5, PGAP4, LINC01587, NANOGNB, CKAP5, ARIH1, MAN1A2, BSN, MYO9A, CTSE, KRT8P45, ADNP, RIMS1, RTN1, YPEL2,
CALB1, CXCL5, C6orf141, CDC5L, GOSR1, HERC3, KCTD21, PRICKLE2, ADNP2, FARP2, USP33, BRINP3, TIFAB, TMEM181, MMUT, SULF1, NEXMIF, HTR7, PTPRT, TNFAIP3, ANKRD20A13P, USP46, EID1, PIK3R1, MARCHF1,
YY1, TSPAN13, NUDT4, POTEI, NGEF, PLPPR1, MARCHF6, HDAC2, SUMO1P1, TBC1D23, MYF6, LPAR3, ZZZ3, NUDT11, RS1, HYOU1, METTL6, NSD2, FN3KRP, CTNND2, PRSS42P, ARMC1, PIK3CA, LRRFIP1, ADAD2,
CALM2, MORF4, SQLE, RAB12, FOXA3, PAPSS1, S100A5, PLEKHG5, UBE2G1, CHERP, SRRM1, PITHD1, PCDHA1, GJB2, SCN3A, ASAH1, DKK1, EIF1B, FBXO22, SRSF8, SNCB, GPHN, HIP1, HMG20A, ERP44,
C5orf15, GGNBP2, PSPC1, LRRN4CL, AKNAD1, ADAMTS9, CYP46A1, YY1P2, NTNG2, RLN3, SBDS, CEACAM1, PPP2R5E, DDN, CYTH3, SMAP1, SLC6A20, MYCBP2, LMTK2, ZC3H12B, PELI1, KRAS, RAB40B, CCDC117, TNNT2,
RHBDD1, SLC16A14, REP15, CCK, KRTAP12-3, PCDHAC2, PCARE, NUDT4B, EIF3J, PRKCE, SMAD1, RNF14, ACCSL, TSPYL1, BLOC1S3, EXOC2, RFTN1, GEMIN2, LYRM7, MIPEP, ADGRL3, RAB40AL, TRIM37, NELL1, TRMT1L,
HERC1, SLC4A1AP, GNAZ, HSPD1, BTBD8, GSDME, ALS2, SAFB2, PPP3CA, BACE1, DYNC1I2P1, C1QTNF9, OR2AK2, UBE2E1, BDKRB1, ADO, NAP1L3, PCDHA5, GRIA1, VEGFD, CPE, ZC3HAV1L, C4orf36, PDHX, RLIM,
TMEM95, VPS50, TOMM20, LOC100288929, SPPL3, CDC16, TFAP2D, ARL2BP, DNAJC7, PGM2L1, SGPP1, FAM184B, BHLHE40, FBXO3, FGF13, SMIM43, ADGRL2, MTLN, RRAGC, JPT1, SLC22A6, YPEL1, TWF1, TLL1, MFSD6,
ADCY2, LOC100128816, ZMYND8, SEPTIN7, ADAMTSL5, TUBB2A, RBM19, PTGER4, TENT4B, PHACTR1, KALRN, SPATA31D1, LINC00852, ZNF417, PUM1, LOC440084, RCBTB1, SHOC2, UBE2V2, NNT, SLC35E1, PKP4, GABRA5, SNX29, EIF1AX,
STAT2, CHL1, PAK6, FNDC1, MGAT4C, VMA22, MAGEH1, PLXNA4, IQCF6, UBE2Z, MAN2B2, PLXND1, EFCAB7, ABCC1, MTRES1, ARFGEF1, RHCG, SCN2A, SASS6, SEMA6D, SLC27A2, NARS1, CHIC2, KDM4C, M6PR,
KIAA0825, TYRP1, TRIM10, ZNF518B, NOL4, CDKL4, TMEM268, ADSS2, DCAF6, OTUB2, FRRS1L, LOC93622, ATP6V1D, SLC71A1, STK24, DCK, FARP1, SLC25A26, ACTG1, NAP1L2, BASP1-AS1, TRPS1, STARD7-AS1, VPS26A, HERC2,
TSPAN16, CFAP57, CDK12, TMEM169, ANK2, SEC23A, TSC22D2, AP3S1, PRKN, SOSTDC1, PCDHA3, TOMM70, PPFIA2, ANKFY1, BCLAF1, RRAGA, LINC00668, MCCC1, PPIAP31, TMEM198B, ENOX1, TRIM2, MOB1B, NIM1K, PFKFB2,
XDH, LARS1, VCPKMT, KLHL1, SULT2B1, KLK12, PACC1, ANKRD36C, SBNO1, SESN1, SARAF, H1-6, TAF7L, AMZ2P1, RAMP3, AMZ2, PTER, MORC3, RTN4, SUB1, SEL1L, STRADB, STAU1, COL24A1

Low expression (913):
DYNLRB2, CD5L, TRIML2, ASPRV1, LOC653602, ARHGEF19, CLTRN, ZSCAN20, FLT3LG, TFDP2, CDH5, KCNJ15, LRRC8E, KERA, ECH1, RLN2, SZRD1, FBXO47, OR5H6, ANXA2R, CT47A3, SUN3, LOC341378, LINC03122, AGPAT2,
GEMIN6, SEC16B, DEPDC7, ADPRHL1, PSORS1C1, ANO7, UBE2F, ZNF777, IL4I1, RLN1, IL10RB, ZNF394, LINC01549, LRRC46, ABCA8, CHAT, RHOXF2B, MROH3P, BBS5, CIMIP1, FXYD3, USP27X-DT, ZNF593, RHOXF2, TAF10,
KLK10, LXN, OASL, MICALL2, NOSIP, TSPAN31, LOC100288908, RPS9, CALCR, ADCY10, DZIP1L, MTERF4, POLR2M, WBP1, C18orf15, WNT9B, CASKIN2, PGM5, CLDN8, ANKS6, TMEM72, ZNF436-AS1, PTCH1, FLNA, HCCAT5,
MRPL27, LCN2, H2AC19, VAMP8, ACYP2, OSBPL7, PLEKHO2, GRIP2, AWAT2, IL15RA, SF3A3, C17orf107, CCN4, PRIMA1, SPAG6, SNX11, SPRYD4, MNMIP1, SLC14A2, MRPL48, RSPH14, OTULIN, LINC00574, ZP1, MS4A1,
NDUFB7, SNRPD2, ASH1L, FAM221B, GABRQ, LOC100288860, CBARP, NRG1, PIM3, NAT2, IL2RG, PSG11, FLJ31715, SESN2, CILP, PEX26, SH3BGRL2, TNNI2, TTC21B, ARSA, MGC34800, RHPN2, ST6GALNAC3, SLAMF6, ZIK1,
OAZ2, FPR3, C5orf52, GPR108, DTX2, BOC, GPR75, MYT1, RCVRN, MAGEC2, EPHB4, RCSD1, HAO1, RCN3, CENATAC, AXDND1, AMN, PBOV1, POM121L12, ABCC6, THAP1, HOXB-AS3, METTL22, TAFA3, CCIN,
TOMM7, KCTD14, CSN1S2AP, COL23A1, CGAS, SKI, DRC12, SLC71A3P, MSMB, SPTLC2, LOC400943, PPP1R15B, BPIFA3, ZNF717, MRPL58, USH2A, AQP4-AS1, CT47B1, TCHH, LINC00052, OSMR, FREM3, LOC51145, CRACR2A, AMTN,
FAM187B, WFDC13, HDGF, UGT2B11, NUDT8, APOL1, TMEM82, ZNF544, CRACR2B, FAM194C, JCHAIN, CYP2B7P, APOLD1, SAR1A, OR14C36, KPRP, IRX2, C6orf47, PPARD, SNRPD2P1, CHRM5, TLR6, TBATA, OR9G9, LINC00515,
CAGE1, HOXA-AS2, FAM47B, SERTAD1, GYG2, TMUB1, ITGA2B, OR10G4, BRS3, ICOS, UGGT2, LGALS16, DIO3, TMEM33, CFAP70, LRRC18, TASL, TRIM60, AK2, DPY19L3, MMGT1, ZBP1, AKAP3, STAT5A, CD2,
PINLYP, GPR84, ZNF692, MRPS16, UQCC4, LRMDA, GPR45, BTNL8, ADM5, WDR38, GUCY2GP, CDK18, THOP1, TREML2, MYO9B, ZNF345, SELPLG, C1QC, MROH5, POLR2J4, RDH5, RASSF9, LINC00847, PLA1A, TSBP1,
GIGYF1, SCAMP4, PLAGL2, GNMT, PCDHGB1, IL16, CMKLR2, ARL14, LLGL1, ERLIN2, DOK2, NF1, OR8U1, LOC642661, MTBP, WDR73, MRPL33, HDHD5-AS1, SERPINE3, COASY, FAM170A, TTBK2, ENHO, ICAM1, HASPIN,
METTL4, CCHCR1, TBC1D19, TRPT1, GSTA1, ZNF385A, CTAGE10P, LOC729859, SPHK2, RELT, CTRL, GPR18, LOXL2, P2RY12, HESX1, DRD2, FAM74A4, HLA-DPB1, SARS2, RHD, TNFRSF9, ZNF334, P2RX1, DNASE1L2, MUC4,
MAN1B1-DT, SLC5A8, LYRM4, MYSM1, TMEM134, MSTO1, HPCAL1, CIB4, FLJ38576, PLA2G5, RNF168, CLEC4M, FAM177B, UBTFL1, TBX19, IMPG1, CTPS2, CALHM5, PLA2G15, WDR49, ARL6IP4, LAIR1, UBTD1, TMEM141, IRX3,
GMFG, PDCD6, TRABD2A, OGFOD2, CNGB3, MYL3, CAPRIN2, ZNF772, COL6A2, KRTAP4-11, NPVF, TIMM13, LINC00598, NAA38, ERCC6L2, SYNGR2, LINC01096, MYL5, LRTOMT, AGMO, PAX7, NAPSB, FAN1, PCDHB17P, ACADVL,
THTPA, ARHGAP9, CATSPERG, OR1G1, GGT3P, MEDAG, TXNDC17, NHSL2, NLRP8, TFB1M, SLFN14, ZFAND2B, FOXP4, CFAP107, OLAH, ADAM12, CDH15, KIF13B, DRC8, CNOT1, RAB42, RABL6, WASH2P, MS4A6E, ITGAM,
SHOX, RDH16, NAG18, MEA1, GOLGA6L1, ANGEL1, VTCN1, GPR151, ZBTB22, SLC2A14, OR52E2, C19orf53, LINC01312, ALKBH2, BMP15, MPEG1, TBX5, DEFB4A, ZNF408, GGT1, AQP2, PAX9, MYL9, CLEC11A, MFAP2,
ESYT1, ORMDL2, ZNF688, ZNF524, SELE, FANCF, ACAD10, PDK2, VTN, P3H3, ITGB1BP2, LINC00301, SPATA31D3, LOH12CR2, PLEKHG6, SSX3, STK11, XRCC3, JADE3, CYP4A11, SLC35D1, EML3, LRAT, SYCE2, CNTFR-AS1,
RNPS1P1, GNB3, FER1L6-AS2, NCCRP1, NFAM1, C16orf82, CFHR1, PRB1, MRPL53, TATDN3, ZNF623, WNT9A, ATG4A, ZNF804B, FCAMR, LOC645166, VN1R64P, C21orf58, SPTY2D1, LRRC23, OR8I2, ANXA13, UPB1, CACNA1A, ALB,
FAM47A, ALG10, SLC25A43, TMEM179B, TIMCC, WBP1L, TRHR, CRYGA, GPC1, OTOA, CD101, TEKT1, GPHA2, TMEM79, PLEKHJ1, AHSG, PLXNB1, KCTD11, ARID3B, OR51Q1, TMED4, PGAP6, NDUFB11, KCNJ1, ERVV-1,
OR51A7, POLR2J, KREMEN2, KLK1, CPSF4, SMG5, SERINC2, TNFSF8, LOC642131, DRD3, OR52H1, ADH1C, IL20RB, POTEE, POMGNT2, CTSH, MTIF2, SUPT4H1, ISX, UBD, LOC284648, DUSP15, MASTL, EIF3G, VCY,
CSRP3, WDR77, GIPC1, TCIRG1, PSMB7, MAGEB18, MLLT1, MROH2A, FHIT, KRTCAP2, TBX18, SHARPIN, POU2AF1, MRPS18A, G0S2, TBC1D17, TBC1D8B, HECTD3, ZSCAN5A, TRMT2A, PDZD11, MILR1, SLC19A1, GALNT12, VSX1,
GPR149, STX10, STX1B, LARS2, IL17REL, POTEJ, CCDC17, NAA10, ZNF707, TSPAN9, USP30, CT45A1, ADAMTS20, NDUFA3, TIMM10B, ICAM3, SELENOO, SCGB2B2, UQCC2, EXPH5, BMP2K, ILRUN, FOXA1, MRPL46, KRTAP1-4,
PIK3R3, MRPS33, COA1, ALOX12, FAM3A, PKD2L1, ITGB3BP, KCNU1, LOC100131564, PNLIPRP2, CAB39L, HSD17B2, ZCCHC10, FIZ1, TMC2, ZCWPW1, MRPS15, RPA3, PCDHGB3, CAPS, ZNF100, ANKAR, ACTR8, TRIM38, LINC00602,
BGLAP, XIRP2, UVSSA, CEP128, HACD4, SINHCAF, HACE1, OR52B4, BMP3, COX7B2, DLEU2, PSME3, PHF12, CASC3, CCL16, C10orf71, BLNK, PABIR1, SCNM1, EN1, TBC1D2B, ECT2L, CD82, ASCL5, ILK,
APRT, OAS1, NMRK1, MRPL12, MVP, TNFRSF6B, FBXL14, XYLT2, UNC45B, GPANK1, CIRBP-AS1, DUX4L15, TRIM51, MRPL38, ZNF677, TEAD1, RRP7A, ZNF362, SLC8B1, DGKK, RHOT2, CFAP44, CANT1, APBA3, SMPX,
ITGB6, ZNF560, OR2V2, JUP, SIGLEC14, KIAA1958, SLC5A1, TOMM20L, CD5, EMB, GZMA, SLC25A51P1, SDR39U1, DOCK8-AS1, SLC25A6, OR5C1, KCNN4, ZNF7, FGF5, SHPK, PHB1, RNF216P1, CELA2A, MYH15, NEK6,
FGF19, KRTAP6-3, RNF44, OR8K5, C2orf76, TEX261, PMS2P9, OR8A1, GLMP, FCER2, CHPF, RAB38, LOC100287049, ANKRD44, PLCG1, LAMB2P1, GALR3, MRPL2, HOXA9, AGBL2, LOC100132831, VCF1, PLA2G1B, C20orf202, PTAFR,
NFATC4, GSC, SMYD4, PLAC8, HGS, ZFTRAF1, POLE, ITGA5, E2F7, GTPBP6, SLC9A8, KLRD1, CAMP, ATAD3B, CPLX4, FAM90A1, GANC, CMC1, HPS5, EEF1D, DDRGK1, ANKS3, SNORA70, IZUMO1, SLC25A30,
ADRA2B, NEUROG1, SPANXA1, H2AC8, SLC22A11, CACNG1, CENPT, KCNQ4, ELOF1, SPACA7, OR6C2, DNAJC4, PUDP, MRPL50, RCOR3, IP6K2, TARBP1, ST7L, MYPN, CIBAR2, SMYD5, ZBTB42, ISLR, MDGA1, PRKD2,
ALG10B, RPL27A, XYLB, NAALADL1, AGR3, GPR107, TMEM143, KCNQ1DN, PRDX3, ESX1, VCF2, IRF7, ITGB7, H3C3, FOXN3-AS1, KRTCAP3, CMTR1, HES4, TSSK2, POLD1, LHFPL1, CLEC18A, CDCA5, TAS2R4, TMCO2,
INHA, ZNF202, GKN1, NDUFA7, ACP3, MRPL21, TNFRSF14, ASPN, PCDHB16, TRIM41, LOC100129781, CD1B, PELP1, PTBP1, H4C11, OAZ3, LINC00543, RFPL4B, METTL27, ZNF833P, SLC25A51, IGFBPL1, EVA1C, PITX1, CCR7,
NEK11, ZBTB45, KLHL6, SIGMAR1, PROK1, MKS1, IDUA, SPANXB1, FUT3, LOC256374, ZC3HC1, IRF3, CD96, ELP6, UNC5CL, ART4, C1orf116, OR2F1, ATN1, CPA5, S100A3, CCDC144A, GC, TECTB, ADAM22,
N4BP1, FBXL19-AS1, SIVA1, CEMP1, ARSG, PSMB11, SLC38A8, INSYN2B, TRMT61A, TEX38, HLA-H, UBN2, TMPRSS3, GLYATL2, OR10G9, AAAS, DNAJA3, C3orf36, FNIP1, SAXO1, AGER, RNASEH2A, EMC6, SEPTIN14, ATOSA,
BCO2, MYADML, CASP5, ZNF516, NLRC3, TMSB4XP8, KRTAP10-9, TLDC2, IRX4, CBX1, PFDN5, OR8K1, ZP3, VASP, C10orf53, CT45A6, GLYATL1P2, ACY3, RNF212, SCLT1, BLOC1S1, PPY, CRIPT, TCP11, C9orf152,
OR4P4, RPH3AL, CTAGE4, PDIA5, RENBP, OR56B1, ZNF621, NELFE, MYL10, FGFR1, AURKAIP1, NSUN4, SNX8, ZNF511, ALG3, NLRC4, P2RY13, PEX19, RPS14, RRP7BP, SELENON, MYH13, EDEM2, LOC646976, CLCF1,
CEP43, CNOT12, CD2AP, DRD4, TRABD, PARD6G-AS1, NID2, MS4A14, HOXB4, RER1, UNC93B5, GRN, SMIM22, TSGA10, KLHL10, SMTN, PRMT7, LZTR1, MINDY1, INSC, RPL11, EGF, LCP1, ZNF491, TFE3,
CSH1, HHIPL2, FRG2, CD276, CALHM2, CHIT1, ABCB8, POPDC1, TBC1D3F, TNFRSF10D, DNAAF1, GHDC, UNQ6494

Gene list: agranular insular cortex (area Iag)
